Organism: Sus scrofa
Source: Gene Ontology annotations
Aspect: biological process
Evidence codes: IBA biological aspect of ancestor

Genes annotated directly (1):
- NPS (neuropeptide S): involved in, IBA

Further genes annotated to more specific terms (1):
GBA1

GO term: positive regulation of action potential
Any process that activates or increases the frequency, rate or extent of action potential creation, propagation or termination. This typically occurs via modulation of the activity or expression of voltage-gated ion channels.
Identifier: GO:0045760
Synonyms: up regulation of action potential; up-regulation of action potential; upregulation of action potential
Parent terms: is a positive regulation of biological process; is a regulation of action potential
Regulates: positively regulates action potential
Child terms with annotated genes: positive regulation of neuronal action potential (1)
